Organism: Homo sapiens
Source: Harmonizome dataset COMPARTMENTS Text-mining Protein Localization Evidence Scores
Set type: cellular component
Association: protein-cellular component associations from automated text-mining of biomedical literature
Measurement: association by text-mining

Genes (86):
PSME1, PSME2, PSME3, PSMB10, HLA-B, CTRL, ADRA1A, HTR1D, PSME4, HTR1B, PSMF1, ADRA1B, PSMD4, TAPBP, TACR2, PSMB3, HTR3A, PSMB2, ADRA1D, HSP90AA1, HTR5A, MTX2, LAP3, UCHL5, SP140,
UCHL1, SLC5A7, ERAP1, NNMT, DNAJB1, PSMA5, HPSE2, PSMB9, B2M, ATP5MC1, PNOC, PSMB8, NUB1, ERAP2, PSMB1, TACR1, PSMC5, PSMB5, HLA-A, MRAP, TTF1, BLMH, YWHAG, PSMB4, USP14,
POMP, ACYP2, ACYP1, PSMA2, ARHGDIB, NAA10, CALU, NDUFS8, PRDX4, PSMD14, TPP2, UBD, CLIC1, CANX, NME2, ADRB3, YIPF1, IRF1, PDXK, LDHAL6A, UBE2H, NLE1, CALR, NPEPPS, HRH2,
DCT, ISG20, CSN1S1, UTS2, HSPA4, CFTR, TAC1, HTT, CNR1, S100A6, ODC1

Gene set: proteasome activator complex
A multisubunit complex that activates the hydrolysis of small nonubiquitinated peptides by binding to the proteasome core complex. (Gene Ontology, GO_0008537)
